# HP_ABNORMAL_RECTUM_MORPHOLOGY

Organism: Homo sapiens
Source: MSigDB 2026.2.Hs, Human Phenotype Ontology

Abnormal rectum morphology. An abnormaltiy of the rectum, the final segment of the large intestine that stores solid waste until it passes through the anus. [https://orcid.org/0000-0002-0736-9199]

Members (146):
ADAMTS2, ADAMTSL2, ALK, AMOTL1, APC, ATM, AXIN2, BAZ1B, BCOR, BMPR1A, BRCA2, BUD23, CACHD1, CCBE1, CCNQ, CDK8, CDKN2A, CEACAM3, CEACAM6, CFTR, CHEK2, CILK1, CLCA4, CLIP2, COL1A1,
COL5A1, COL5A2, COX7B, CYBA, CYBB, DACT1, DCTN4, DDB1, DICER1, DNAJC30, DOCK2, DYM, EDNRA, EFEMP1, EIF4H, ELN, ENG, EPCAM, FCGR2A, FKBP6, FREM1, FREM2, GCLC, GREM1, GSTM3,
GTF2I, GTF2IRD1, GTF2IRD2, HCCS, HFE, HMOX1, IGHM, IL10RB, INSR, ITGB2, JAK3, KCNN4, KEAP1, KIF7, KIT, KRAS, LIMK1, LMNA, LONP1, LTBP4, MDM2, MED16, METTL27, MID1, MIF,
MKKS, MLH1, MLXIPL, MNX1, MSH2, MSH3, MSH6, MUTYH, MYH11, NAA10, NCF1, NCF2, NDUFB11, NPAT, NR6A1, NTHL1, OTUD5, PDE11A, PDGFRA, PI4KA, PIGN, PIGV, PIK3CA, PMS1, PMS2,
POLD1, POLE, POLR1B, POLR1C, POLR1D, PRKAR1A, PRMT7, PTEN, RAC2, RAD51C, RECQL4, RFC2, RNF43, RNU12, RPS20, RPS6KA3, SALL1, SALL4, SDHA, SDHB, SDHC, SEMA4A, SERPINA1, SLC11A1, SLC26A9,
SLC6A14, SLC9A3, SMAD4, SPINT2, SRP68, STAT3, STK11, STX1A, TBL2, TCOF1, TCTN3, TGFB1, TGFBR2, TMEM270, TNXB, TP53, TTC7A, UBR1, VANGL1, VPS37D, ZFX

Exact source: HP:0002034
